Organism: Homo sapiens
Source: Harmonizome dataset GeneRIF Biological Term Annotations
Set type: biological term
Association: gene-biological term associations from literature-supported statements describing functions of genes
Measurement: association by literature curation

Genes (280):
AAAS, ABAT, ABCC6, ACE, ACP1, ADA, ADIPOQ, ADRB2, AGER, AGXT, AKT1, AKT2, ALK, ALMS1, ANKH, APC, APOE, APOH, AR, ARX, ATM, ATP7B, BCL2L1, BRCA1, CACNA1A,
CASR, CAT, CCL2, CCL3, CCR5, CD101, CD14, CD244, CD28, CD3G, CD40, CD40LG, CD72, CDKN2A, CFTR, CHEK2, CLDN19, COL11A1, COL17A1, COL3A1, COL4A5, COMT, CRP, CSF1, CTLA4,
CXCL10, CXCL12, CXCL8, CYP1B1, CYP21A2, DCAF17, DEL22Q11.2, DICER1, DKC1, DOCK8, DPYSL5, DSC2, EDN1, EFTUD2, EGFR, ENG, ENPP1, ERCC1, ERCC4, ESR1, F10, F2, F3, F5, FABP4,
FBN1, FCGR3A, FCN3, FGB, FGF3, FGFR2, FIG4, FLNA, FLT1, FMR1, FN1, FOXL2, FOXP3, FREM1, FYB1, GALNT3, GATA3, GBA1, GDAP1, GDF15, GH1, GHRL, GIMAP5, GJB1, GLA,
GLUD1, GNAS, GPR143, GSTM1, GSTT1, HAX1, HCCS, HFE, HLA-B, HLA-DRB1, HLA-DRB4, HNF1A, HOXD13, HRES1, HSD11B2, HTR1A, HTT, IDS, IDUA, IFNA1, IFNG, IFNL3, IGF1, IL10, IL15,
IL17A, IL17F, IL18, IL1RN, IL23A, IL31, IL33, IL6, IRF1, ITGA6, ITGAM, ITGB4, KCNA1, KCNA2, KCNA6, KCNJ5, L2HGDH, LEP, LGI1, LIG4, LPIN1, LPIN2, LPIN3, LRPPRC, LTA,
LYVE1, MAG, MAPT, MAVS, MBL2, MBP, MECP2, MEFV, MEN1, MICA, MLH1, MSH2, MT-TK, MTHFR, MYBPC3, NAV3, NEWENTRY, NLRP1, NLRP12, NLRP3, NOS3, NPSR1, NR0B1, NR3C1, NR3C2,
OCA2, OCRL, OFD1, OTC, PAX6, PDCD1, PGK1, PHOX2B, PKP2, PLA2G6, PLAU, PLEC, PMM1, POLG, PON1, PPOX, PRF1, PRKAG2, PRKAR1A, PRODH, PSORS4, PTEN, PTGS2, PTH, PTPN22,
RAB40AL, RAD52, RASA1, RET, RGS4, RNF123, RUNX1, S100B, SAA1, SCN5A, SCN9A, SERPINA1, SERPINC1, SERPINE1, SETBP1, SHANK3, SLC19A2, SLC1A3, SLC25A13, SLC2A1, SLC39A4, SLC45A2, SLC46A1, SLC6A19, SLC6A2,
SLC6A4, SLC6A8, SLEB3, SMAD4, SNAP29, SNCA, SOD1, SOD2, SP3, SPAST, SPTAN1, SSB, STAT3, STAT4, STAT6, STS, SUCLG1, TACR1, TARDBP, TERT, TFPI, TFPI2, TGFB1, TGFBI, TLR1,
TLR2, TLR6, TNF, TNFAIP3, TNFRSF11B, TNFRSF8, TNNT2, TOR1A, TP53, TPI1, TRAF3IP2, TRIM63, TSC1, TSC2, TTF1, TWIST1, TYK2, TYR, TYRP1, UGT1A1, VCAM1, VDR, VEGFA, VHL, VWF,
XCL1, XRCC1, ZFP36, ZMPSTE24, ZNF469

Gene list: manifestations
